Organism: Homo sapiens
Source: Enrichr library Rare Diseases AutoRIF Gene Lists
Set type: genes associated with a disease
Resource: https://amp.pharm.mssm.edu/geneshot/

Genes (11):
TUBA1A, RELN, TSC2, FLNA, PAFAH1B1, EMX2, TSC1, WDR62, DCX, VLDLR, ARX

Set: Agyria-pachygyria type 1
